# ICD10:D09

Organism: Homo sapiens
Source: DISEASES (Jensen lab), knowledge channel; confidence from 1 to 5

Genes annotated directly: confidence 4, AmyCo (6):
- APCS (amyloid P component, serum)
- APOA4 (apolipoprotein A4)
- APOE (apolipoprotein E)
- CALCA (calcitonin related polypeptide alpha)
- CALCB (calcitonin related polypeptide beta)
- CHGB (chromogranin B)
